Organism: Homo sapiens
Source: Harmonizome dataset Pathway Commons Protein-Protein Interactions
Set type: interacting protein
Association: protein-protein associations from low-throughput or high-throughput protein-protein interaction data
Measurement: association by data aggregation

Genes (19):
- ASB8 (ankyrin repeat and SOCS box containing 8)
- CNOT7 (CCR4-NOT transcription complex subunit 7)
- CREBBP (CREB binding lysine acetyltransferase)
- DEDD (death effector domain containing)
- EP300 (EP300 lysine acetyltransferase)
- ETV4 (ETS variant transcription factor 4)
- HIPK1 (homeodomain interacting protein kinase 1)
- HNRNPAB (heterogeneous nuclear ribonucleoprotein A/B)
- HOXB13 (homeobox B13)
- MEIS1 (Meis homeobox 1)
- PBX1 (PBX homeobox 1)
- RNPS1 (RNA binding protein with serine rich domain 1)
- RXRG (retinoid X receptor gamma)
- SNAI1 (snail family transcriptional repressor 1)
- TIGD4 (tigger transposable element derived 4)
- XRCC6 (X-ray repair cross complementing 6)
- ZBTB32 (zinc finger and BTB domain containing 32)
- ZMYND11 (zinc finger MYND-type containing 11)
- ZSCAN18 (zinc finger and SCAN domain containing 18)

Gene list: HOXD4
homeobox D4. This gene belongs to the homeobox family of genes. The homeobox genes encode a highly conserved family of transcription factors that play an important role in morphogenesis in all multicellular organisms. Mammals possess four similar homeobox gene clusters, HOXA, HOXB, HOXC and HOXD, located on different chromosomes, consisting of 9 to 11 genes arranged in tandem. This gene is one of several homeobox HOXD genes located at 2q31-2q37 chromosome regions. Deletions that removed the entire HOXD gene cluster or 5' end of this cluster have been associated with severe limb and genital abnormalities. The protein encoded by this gene may play a role in determining positional values in developing limb buds. Alternatively spliced variants have been described but their full length nature has not been determined. [provided by RefSeq, Jul 2008] (NCBI Entrez Gene Database, 3233)
Link: http://www.ncbi.nlm.nih.gov/gene/3233
